Postauricular pit
Homo sapiens, Human Phenotype Ontology gene annotations

Benign congenital lesion of the postauricular soft tissue consisting of a blind-ending narrow tube or pit.

Identifier: HP:0004464
Synonyms: Pit behind the ear; Postauricular earpits; Postauricular fistula; Posterior auricular pit; Posterior auricular sinus
Parent terms: is a Periauricular skin pits

Genes with this phenotype in their diseases (3):
- GPC3 (glypican 3): Simpson-Golabi-Behmel syndrome type 1 (OMIM:312870, 1/1)
- SYK (spleen associated tyrosine kinase): immunodeficiency 82 with systemic inflammation (OMIM:619381, 1/6)
- TFAP2A (transcription factor AP-2 alpha): branchiooculofacial syndrome (OMIM:113620); Branchio-oculo-facial syndrome (ORPHA:1297, very frequent)
